Transcription factor: TGIF1 (TGFB induced factor homeobox 1)
Species: Homo sapiens
Database: ChEA3 tissue library, hematopoietic
Content: genes co-expressed with the factor in samples of this tissue

Co-expressed genes (300):
RP11-598D12.2, RP6-166C19.22, OSBPL9P5, CST9LP1, KRTAP12-4, KRTAP2-1, AL590763.16, OR10G5P, HRNR, AC135999.2, KLK15, TPMTP3, LRRC34, HAUS6P2, RTL4, RERGL, RP11-502F1.2, AC079781.5, RAB9AP4, SALL4P2, AC092570.1, RP11-37J13.1, WDR55, AC083862.6, RP4-800M22.2,
CST13P, MTATP6P25, TECPR2, GYS1, RP11-341B24.3, TUBB4BP6, AC011998.4, ABCB7, KRTAP10-11, SNX19P1, IGFL1, CT47A11, RAB34, MRFAP1, RARS2, LMF1, RAMAC, IRGC, RP11-440L16.1, DTNB, VPS53, CH17-124M20.1, YPEL5P3, RP11-336F14.1, RP11-66N11.6,
LMOD2, AC069213.4, DHX29, TGIF1P1, PHF7, RP11-119H12.4, RP11-215H18.5, NRM, SDHDP1, ZNF205, RNASEH2A, MRPL45, RP11-12A2.1, N4BP2L1, ETAA1, NFKBIB, ACAD10, ORAI3, USP9YP10, CATSPERQ, RP11-411B10.5, CAMK2D, RP11-580J4.1, OXER1, RAB9A,
CTD-2230M5.3, RNF14, AC087392.1, RP11-526D8.11, PORCN, RP1-139D8.6, RP11-134E15.2, LRRC61, ASCC2, KANK2, DCAF11, CTC-431G16.3, LSM10, HNRNPH2, ZNF793, GNG5P3, SPACA3, NPIPP1, AC000078.5, SNX19P2, AXIN1, EYA3, SLC30A2, CEP41, PRR18,
COMMD1, NDUFS8, PALLD, LRRC74BNL, TMPRSS11B, DAND5, SHE, RP11-846F4.11, CELA3B, FTLP6, AC011998.2, RP11-345P4.6, VKORC1, KLF17, SLC35E2A, RP11-467L13.5, GALNT16, NPAP1P4, RGS11, PHKG1P2, MTFMT, OR7A19P, PGAP1, DNAJC18, NACA3P,
KCNC2, MTND4P7, ABCG2, PRKN, RP11-680L20.1, MXD4, OCIAD2, TRIM37, OMG, SUPT16H, LSM12, RAB20, CNGA4, CST9L, RIMKLA, PPP1R12A, ABC13-47656900H15.1, PTEN, NUP88, AC009977.1, KRTAP2-2, ADAMTS7P4, R3HDM2, RP11-98E6.1, AP000275.65,
CNPY2, PPIAL4C, PRSS44P, TEDDM1, SSX2IP, STRIP1, RP1-321E8.4, ZNF100, NCKAP5L, CD79B, CAPZA1, INGX, TRUB2, OR4A6P, RGS22, FAM221B, AP1G2, TMEM210, PEAK3, CTA-268H5.9, CHAT, CD300LG, USP49, FLG2, ACER1,
DMWD, IGHV1OR15-3, TPT1P5, PKIG, RNF180, TMC7, TMEM243, RP11-3K16.1, BCCIP, H4C16, GAPDHP45, RPL13P12, C2CD4D, BLCAP, SEC24B, ALG11, SS18L2, EID3, BNIP3P32, AHI1, ZNF408, MPLKIP, RPL23AP65, MCMDC2, RPL7P6,
BARD1, TUBG1, BRF1, P2RX6, WHAMM, GGT6, VPS33B, JAK1, PCDHA5, RHBDF2, VASH2, EDEM1, ZNF74, SAMD8, RP11-58E21.1, SMIM14, SLC25A34, TRIM34, AC109815.2, GSDMC, LURAP1, EXOSC6, ARSF, STAC2, RPL7P1,
LMCD1, GTF2IP11, CHDH, RP11-484L7.1, AC013399.3, AC092106.1, ADORA2BP1, CCDC40, RP11-467P22.5, MAPRE1P1, OR6C3, SLC6A20, TTC13, PIAS2, RERG, FBXW11P1, CTC-281F24.3, GPR68, BTNL9, MAP9, SSU72, RP11-347C12.1, SCN1B, ADAMTSL2, MCM5,
CCDC38, HEXD, BICDL2, CWF19L1, USP53, SSBP2, RPL13AP7, CH17-128G5.1, DACT3, KMT2E, FRS3, SCRG1, CCDC82, RP11-50D9.1, BMP7, FABP5P1, RP11-457M11.6, RPSAP12, CDC42SE2, RIMKLB, FUNDC2P3, RP11-627K11.1, ZNF689, ZNF382, RP11-174N3.4,
CLEC3A, RP11-420K14.3, TVP23B, SLC4A5, METTL5, IGHVII-20-3, TMSB15B, RPL26P19, AC004453.8, RP5-1056L3.3, IP6K2, PPP1R2P10, CTD-2192J16.15, PRSS27, TOP2B, BCL10, RP11-409C19.2, FUT2, TMEM78, RPS24P16, CNR2, OR51B5, PLCD3, RP11-490K7.4, GFER
